Organism: Homo sapiens
Source: KEA3, The Kinase Library library
Content: substrates predicted from peptide-array kinase motifs

Predicted substrates (797):
ABHD11, ABLIM3, ACAP1, ACLY, ACTL8, ADD1, ADD2, ADGRG2, ADRA1A, ADRA1D, AFAP1L2, AGPS, AHNAK, AKAP13, AKAP9, AKNA, ALDOC, ALS2, AMOT, ANK2, ANKRD2, ANKRD33B, ANXA11, ANXA2, APBB1,
APBB2, APOBEC3B, ARAP1, ARAP2, ARAP3, ARHGAP11A, ARHGAP15, ARHGAP17, ARHGAP19, ARHGAP21, ARHGAP22, ARHGAP23, ARHGAP25, ARHGAP30, ARHGAP31, ARHGAP32, ARHGAP35, ARHGAP39, ARHGDIA, ARHGEF1, ARHGEF17, ARHGEF18, ARHGEF2, ARHGEF28, ARHGEF5,
ARHGEF7, ARRB1, ASH1L, ATAD2, ATAD2B, ATAD5, ATOSB, ATP8B2, ATR, ATRX, BAHD1, BAIAP2L2, BAZ2A, BCAR1, BCAR3, BCL2L11, BCLAF3, BCR, BDP1, BEND3, BIN2, BLNK, BLTP1, BLTP2, BLVRA,
BMAL1, BMPER, BNIP3L, BOD1L1, BRCA1, BRCC3, BRPF1, C2CD2, CAAP1, CABLES1, CABLES2, CACNG2, CAD, CAMK2A, CAMK2D, CAMK2G, CAMSAP1, CAMSAP2, CAPN1, CARD11, CARMIL1, CARMIL2, CASKIN2, CASP6, CASP9,
CASR, CBFA2T2, CCDC136, CCDC86, CCDC88A, CCDC88B, CCDC91, CCM2, CCNY, CCNYL1, CCR7, CD74, CDC25A, CDC27, CDC42BPA, CDC42EP1, CDC5L, CDCA2, CDCA5, CDCA7L, CDK11B, CDK12, CDK13, CDK16, CDK17,
CDK18, CDKN1A, CDR2L, CENPF, CENPI, CENPL, CENPU, CEP128, CEP170, CEP170B, CEP85L, CERT1, CFTR, CGN, CGNL1, CHD8, CHERP, CHKB, CIC, CLCN2, CLK2, CLK3, CLK4, CNOT12, COBLL1,
COPB1, CORO1B, CPSF6, CRACDL, CTDSPL2, CUX1, CWC22, CXXC5, CYSLTR1, CYTH2, DAP3, DAPK1, DAPK2, DAPK3, DAPP1, DCLRE1A, DDX20, DDX3X, DDX50, DENND1B, DENND2A, DENND2B, DENND2C, DENND4C, DENND5B,
DENND6A, DEPDC5, DEPTOR, DGKK, DHX15, DHX36, DLG5, DMWD, DMXL1, DMXL2, DNAJC1, DNAJC8, DNPEP, DNTTIP1, DOCK10, DOCK2, DOCK5, DOCK7, DOCK8, DOK7, DOT1L, DR1, DSN1, DTX2, DUOX1,
ECT2, EDC3, EDC4, EDNRA, EI24, EIF2AK3, EIF4G1, EIF4G2, EMSY, EP400, EPB41, EPB41L2, EPRS1, EPS8, EPS8L1, ERBB2, ERCC6, ERCC6L, EVI2B, EXOC1, EXOC3L4, EXPH5, F2RL1, FAM110A, FAM117B,
FAM13A, FAM47A, FAM53B, FAM53C, FAM76B, FARP1, FARP2, FEZ2, FGD5, FGD6, FHL2, FHOD1, FHOD3, FNDC3B, FNIP1, FOXO3, FOXO4, FOXP3, FRMD8, FRY, FRYL, FXYD1, GABRB1, GABRB3, GAS2L3,
GEMIN5, GIMAP8, GIT2, GJD2, GLCCI1, GMIP, GNA15, GNL3L, GP1BA, GPATCH8, GPR15, GPR161, GPR174, GRIK1, GRIN1, GRK7, GSTP1, GUCA1B, H2AX, HDAC8, HECTD4, HELLS, HEPH, HIPK2, HMGN1,
HMGN5, HPS5, HSD17B7, HSF1, HSP90AB1, HSPB1, HTT, ICE2, IER2, IGF2R, IGFBP1, IL1A, IL2RA, ILDR1, INCENP, IQGAP3, IRAG1, IRF2BP2, IRF2BPL, IRS1, IRS2, IRS4, ITGB1BP1, ITGB3BP, ITGB5,
ITPR1, ITPR2, ITPR3, JADE2, JAG1, JARID2, JMJD6, JUP, KAT5, KATNA1, KCMF1, KCNAB1, KCNAB2, KCNH2, KCNJ16, KCNK2, KCNK3, KCNK9, KCNN2, KCTD20, KDM1A, KIAA1217, KIAA1671, KIF11, KIF13A,
KIF13B, KIF16B, KIF19, KIF23, KIF27, KIF2C, KIF4A, KLC2, KLC3, KMT2A, KMT2C, KNL1, KRAS, L3MBTL3, LARP4B, LCMT1, LDB1, LDHA, LGR5, LIMA1, LIMCH1, LIMK2, LIN9, LLGL1, LLGL2,
LMO7, LNX1, LRRC28, LRRC47, LTV1, LUZP1, LYST, MACF1, MACIR, MAP3K2, MAP3K8, MAP4K1, MAP4K2, MAP4K3, MAP9, MAPK10, MAPK8, MARCKS, MARF1, MARK1, MAST2, MCM9, MCOLN2, MCTP2, MDC1,
MDFIC, MDM2, MICAL1, MICALL1, MIDEAS, MINK1, MITF, MKI67, MLF2, MLPH, MORC3, MPRIP, MS4A1, MSANTD4, MTMR10, MTOR, MUC17, MYBBP1A, MYBL1, MYCT1, MYD88, MYH1, MYH2, MYH3, MYH4,
MYH6, MYH8, MYO10, MYO18A, MYO1C, MYO7B, MYO9B, MYOF, MYOM1, NADK, NAV1, NAV3, NBEAL2, NCAPD3, NCAPH, NCF1, NCOR1, NEB, NEDD4, NEDD4L, NEK9, NELFE, NEO1, NES, NET1,
NF1, NFE2L2, NGDN, NHSL3, NIN, NINL, NKD2, NLRP2, NOP2, NOX5, NRIP1, NSD2, NSD3, NSMCE4A, NSRP1, NUMA1, NUMB, NUMBL, OBSCN, ORC1, ORC4, OSBPL10, OSBPL3, P2RY2, P3H3,
PABIR2, PAG1, PAK4, PAK6, PALM3, PAPOLG, PARD3, PAWR, PBRM1, PCM1, PCNT, PDE1C, PDE3A, PDE3B, PDE4A, PDE4B, PDE4C, PDE4D, PDLIM2, PDLIM5, PDXDC1, PDZD2, PDZD7, PELI1, PEX1,
PFAS, PFKM, PGK1, PHACTR4, PHF3, PHIP, PHKA2, PHLDB2, PHLPP1, PI4KA, PIAS1, PIGB, PIK3AP1, PIM1, PIMREG, PITPNM2, PITPNM3, PLCL1, PLCL2, PLEK, PLEKHA2, PLEKHA3, PLEKHA6, PLEKHA7, PLEKHG3,
PLK1, PLPP2, POM121, POM121C, POU3F2, PPARGC1A, PPFIA2, PPHLN1, PPIP5K2, PPL, PPP1R10, PPP1R12A, PPP1R12B, PPP1R3G, PPP1R8, PPP2R5D, PRDX5, PREX1, PRICKLE3, PRKAG2, PRKCH, PRKCSH, PRKD1, PRKD2, PRKD3,
PRM1, PRM2, PROM2, PRPF38B, PRR14L, PRRT3, PRXL2B, PSMD11, PSRC1, PTGFRN, PTH1R, PTPN12, PTPN13, PTPN21, PTPN22, PYGB, PYGL, PYGM, PYGO2, QARS1, RAB11FIP1, RAB11FIP2, RAB11FIP3, RAB18, RAB3IL1,
RABGAP1L, RACGAP1, RAD17, RAI14, RALA, RALGPS2, RAN, RAP1A, RAP1GAP2, RAPGEF2, RAPGEF6, RASAL3, RASGRF1, RASGRP2, RASIP1, RASSF1, RASSF8, RB1CC1, RBBP6, RBM15B, RBM17, RC3H2, RCSD1, REEP4, RELL1,
REPS2, RERE, RESF1, REV3L, RFC3, RFXAP, RGCC, RGL1, RGS14, RGS18, RGS3, RHBDF2, RHOA, RHPN2, RIN2, RIPK1, RIPOR2, RMDN3, RNF123, RNF157, RNF19A, ROBO4, RPA2, RPL13, RPL34,
RPS11, RPS4X, RPS6, RPS7, RPTOR, RRAD, RRP12, RSBN1, RSF1, RSRC1, RSRC2, RTEL1, RUNDC3A, RUNX2, RUNX3, S1PR1, SACK1B, SACK1H, SART1, SASH1, SBDS, SBF1, SCAF11, SCLT1, SCN7A,
SCYL2, SEC23A, SELENON, SELL, SEMA6C, SENP2, SEPTIN1, SERPINB9, SETD1A, SETD2, SF3B1, SGPL1, SH2D3C, SH3BP4, SH3RF1, SH3RF3, SHANK3, SHISA3, SHTN1, SKA1, SLA, SLC12A6, SLC14A2, SLC18B1, SLC24A3,
SLC2A4, SLC4A1AP, SLC6A15, SLC8A1, SLITRK4, SMC4, SNAI1, SNAI2, SNX17, SNX6, SON, SP100, SPAG5, SPAG9, SPATA13, SPATA18, SPEG, SPIRE1, SRBD1, SRPRB, SRRM1, SRRM2, SRSF1, SRSF10, SRSF12,
SRSF2, SRSF3, SRSF5, SRSF7, SSTR5, STAR, STK11, STK39, STON2, STRN3, STRN4, STXBP5L, SUGP2, SUN1, SUPT6H, SVIL, SYN1, SYN2, SYN3, SYNE2, SYNE4, SYNPO, TACC2, TACC3, TACSTD2,
TATDN2, TBC1D1, TBC1D30, TBCB, TBXA2R, TCAP, TCF20, TDRP, TECPR2, TERF2IP, TERT, TESPA1, TFAM, TFB1M, THOP1, TICRR, TIGD1, TM9SF1, TMEM200A, TMEM217, TMEM59, TNS3, TOPORS, TOR4A, TP53BP1,
TP53RK, TPPP, TPX2, TRA2A, TRA2B, TRIM3, TRIP13, TRPC4, TRPM2, TRPM8, TRPS1, TTN, TUBB, TUBB2A, TUBB2B, TUBB4B, TWIST1, UBAP2L, UBE2O, UBR1, UBR5, UBTF, USP13, USP43, USP54,
UVRAG, VCP, VEPH1, VPS13D, WASHC2A, WASHC2C, WDFY3, WDR13, WDR62, WDR81, WEE1, WNK4, XIRP2, YEATS2, YJU2B, YWHAB, YWHAG, YWHAZ, ZBTB44, ZC3H11A, ZC3H11B, ZC3H13, ZC3HAV1, ZCCHC17, ZFC3H1,
ZIC1, ZIC2, ZIC5, ZMYM4, ZNF212, ZNF318, ZNF322, ZNF337, ZNF354A, ZNF354B, ZNF384, ZNF391, ZNF518A, ZNF561, ZNF618, ZNF624, ZNF687, ZRANB1, ZRANB2, ZYX, ZZEF1, ZZZ3

Kinase: WNK3 (WNK lysine deficient protein kinase 3)
